Organism: Bos taurus
Source: Gene Ontology annotations
Aspect: cellular component
Evidence codes: IBA biological aspect of ancestor; IEA electronic annotation; ISS sequence or structural similarity

Genes annotated directly (4):
- ANKRA2 (ankyrin repeat family A member 2): colocalizes with, ISS; IEA
- CUL7 (cullin 7): part of, IBA; IEA
- FBXW8 (F-box and WD repeat domain containing 8): colocalizes with, IEA
- OBSL1 (obscurin like cytoskeletal adaptor 1): part of, IEA

GO term: 3M complex
A protein complex, at least composed of CUL7, CCDC8 and OBSL1, that is required for maintaining microtubule and genome integrity.
Identifier: GO:1990393
Parent terms: is a protein-containing complex
